Organism: Homo sapiens
Source: miEAA, miRTarBase mature

microRNAs (23):
hsa-miR-1236-3p, hsa-miR-125a-5p, hsa-miR-134-5p, hsa-miR-199a-5p, hsa-miR-199b-5p, hsa-miR-203a-5p, hsa-miR-216b-5p, hsa-miR-330-5p, hsa-miR-361-3p, hsa-miR-409-5p, hsa-miR-4302, hsa-miR-4443, hsa-miR-513c-5p, hsa-miR-514b-5p, hsa-miR-6515-5p, hsa-miR-671-5p, hsa-miR-6817-3p, hsa-miR-6873-3p, hsa-miR-6894-5p, hsa-miR-7110-3p, hsa-miR-7154-3p, hsa-miR-765, hsa-miR-766-5p

microRNA set: ZDHHC9
